Organism: Mus musculus
Source: singleCellBase
Tissue: Blood

Markers, PMID 31130381 (2):
- Cxcl12 (C-X-C motif chemokine ligand 12)
- Lepr (leptin receptor)

Markers, PMID 31149730 (4):
Cdh11, Lepr, Pdgfrb, Vcam1

Cell type: Stromal cells, Blood
Subtypes: Mesenchymal stromal cells; Bone marrow stromal cells
Papers: A Cellular Taxonomy of the Bone Marrow Stroma in Homeostasis and Leukemia | Single-cell transcriptomes of murine bone marrow stromal cells reveal niche-associated heterogeneity
